Organism: Candida dubliniensis CD36
Source: Gene Ontology annotations
Aspect: biological process
Evidence codes: IEA electronic annotation

Genes annotated directly (1):
- RPS28B (40S ribosomal protein eS28): acts upstream of or within, IEA

GO term: ribosomal small subunit assembly
The aggregation, arrangement and bonding together of constituent RNAs and proteins to form the small ribosomal subunit.
Identifier: GO:0000028
Parent terms: is a protein-RNA complex assembly; part of ribosome assembly; part of ribosomal small subunit biogenesis
